Organism: Mus musculus
Source: miEAA, miRTarBase mature

microRNAs (1):
mmu-let-7c-5p

microRNA set: Sall4
